Organism: Mus musculus
Source: miEAA, miRBase Seed family mature

microRNAs (1):
mmu-miR-381-5p

microRNA set: GCGAGGU
